# Tumor necrosis factor receptor associated periodic syndrome [TRAPS]

Organism: Homo sapiens
Source: DisGeNET, all sources
Class: Disease or Syndrome

Score 0.1 to 0.3 (1):
TNFRSF1A

Score below 0.1, mostly text-mined (5):
TNF, MEFV, NLRP3, ROS1, ADIPOQ

UMLS: C4268691
